Organism: Homo sapiens
Source: Gene Ontology annotations
Aspect: biological process
Evidence codes: IBA biological aspect of ancestor; IDA direct assay; IEA electronic annotation; IEP expression pattern; IMP mutant phenotype; ISS sequence or structural similarity; TAS traceable author statement

Genes annotated directly (28):
- BAD (BCL2 associated agonist of cell death): involved in, IMP PMID:19593445
- BMP4 (bone morphogenetic protein 4): involved in, IDA (happens during pancreas development; occurs in pancreatic ductal cell) PMID:11865031
- BMP5 (bone morphogenetic protein 5): involved in, IDA (happens during pancreas development; occurs in pancreatic ductal cell) PMID:11865031
- BMP6 (bone morphogenetic protein 6): involved in, IDA (happens during pancreas development; occurs in pancreatic ductal cell) PMID:11865031
- C5AR1 (complement C5a receptor 1): involved in, IDA PMID:22496247
- EGFR (epidermal growth factor receptor): involved in, IDA PMID:10572067; IBA; IEA
- ERBB2 (erb-b2 receptor tyrosine kinase 2): involved in, IDA PMID:10572067; IBA
- ERBB3 (erb-b2 receptor tyrosine kinase 3): involved in, IBA
- ERBB4 (erb-b2 receptor tyrosine kinase 4): involved in, IBA
- FGF10 (fibroblast growth factor 10): involved in, IDA (results in division of epithelial cell of pancreas) PMID:15690149
- FGF7 (fibroblast growth factor 7): acts upstream of or within, IDA PMID:11493558 | involved in, IDA (results in division of epithelial cell of pancreas) PMID:15690149; IBA
- GRN (granulin precursor): involved in, IDA PMID:12526812
- HRAS (HRas proto-oncogene, GTPase): involved in, IMP PMID:20154697
- IGF1 (insulin like growth factor 1): involved in, IDA PMID:7188854
- LACRT (lacritin): involved in, IDA PMID:16923831
- LAMB1 (laminin subunit beta 1): involved in, TAS PMID:14557481
- LAMC1 (laminin subunit gamma 1): involved in, TAS PMID:14557481
- MYC (MYC proto-oncogene, bHLH transcription factor): involved in, IDA PMID:18987311
- NME1 (NME/NM23 nucleoside diphosphate kinase 1): involved in, IMP PMID:16862176
- NME2 (NME/NM23 nucleoside diphosphate kinase 2): involved in, IMP PMID:16862176
- NODAL (nodal growth differentiation factor): involved in, IDA PMID:21656830
- PAX2 (paired box 2): involved in, IDA PMID:17357786
- SCAND3 (SCAN domain containing 3): involved in, IMP PMID:28418919
- SOX9 (SRY-box transcription factor 9): involved in, IEP PMID:20103652; ISS
- TCF7L2 (transcription factor 7 like 2): involved in, IMP (occurs in intestinal epithelial cell) PMID:12408868
- TGFA (transforming growth factor alpha): involved in, IDA PMID:11278323
- YAP1 (Yes1 associated transcriptional regulator): involved in, IMP PMID:29403552; IBA; IEA
- ZNF304 (zinc finger protein 304): involved in, IMP PMID:26081979

Genes annotated directly: involved in, IEA (8):
HMGB1 HMGB1P1 HMGB2 IHH MAP2K5 TACR1 TGFB1 VEGFC

Genes annotated directly: involved in, ISS (6):
- FGFR2 (fibroblast growth factor receptor 2)
- NOD2 (nucleotide binding oligomerization domain containing 2)
- OSR2 (odd-skipped related transciption factor 2)
- SCN5A (sodium voltage-gated channel alpha subunit 5)
- TBX1 (T-box transcription factor 1)
- VEGFA (vascular endothelial growth factor A)

Genes annotated directly: involved in, ISS; IEA (4):
EPGN, NR4A3, OSR1, PKHD1

Further genes annotated to more specific terms (129):
- ACVRL1 (activin A receptor like type 1)
- ADAM17 (ADAM metallopeptidase domain 17)
- AGGF1 (angiogenic factor with G-patch and FHA domains 1)
- AGTR1 (angiotensin II receptor type 1)
- AKT1 (AKT serine/threonine kinase 1)
- AKT3 (AKT serine/threonine kinase 3)
- ANG (angiogenin)
- APELA (apelin receptor early endogenous ligand)
- APLN (apelin)
- APLNR (apelin receptor)
- AREG (amphiregulin)
- ARNT (aryl hydrocarbon receptor nuclear translocator)
- BTK (Bruton tyrosine kinase)
- CARTPT (CART prepropeptide)
- CCL11 (C-C motif chemokine ligand 11)
- CCL24 (C-C motif chemokine ligand 24)
- CCL26 (C-C motif chemokine ligand 26)
- CCR3 (C-C motif chemokine receptor 3)
- CDC42 (cell division cycle 42)
- CDH13 (cadherin 13)
- CDH3 (cadherin 3)
- CFLAR (CASP8 and FADD like apoptosis regulator)
- CLDN1 (claudin 1)
- CXCL12 (C-X-C motif chemokine ligand 12)
- CYBA (cytochrome b-245 alpha chain)
- ECM1 (extracellular matrix protein 1)
- EGF (epidermal growth factor)
- EGFL7 (EGF like domain multiple 7)
- EGR3 (early growth response 3)
- EMC10 (ER membrane protein complex subunit 10)
- EXTL3 (exostosin like glycosyltransferase 3)
- F3 (coagulation factor III, tissue factor)
- FGF2 (fibroblast growth factor 2)
- FGFBP1 (fibroblast growth factor binding protein 1)
- FGFR1 (fibroblast growth factor receptor 1)
- FLT4 (fms related receptor tyrosine kinase 4)
- FOXE3 (forkhead box E3)
- FZD7 (frizzled class receptor 7)
- GATA2 (GATA binding protein 2)
- GDF2 (growth differentiation factor 2)
- GHRL (ghrelin and obestatin prepropeptide)
- GHSR (growth hormone secretagogue receptor)
- GPBAR1 (G protein-coupled bile acid receptor 1)
- HAS2 (hyaluronan synthase 2)
- HIF1A (hypoxia inducible factor 1 subunit alpha)
- HMOX1 (heme oxygenase 1)
- HPN (hepsin)
- HTR2B (5-hydroxytryptamine receptor 2B)
- IL10 (interleukin 10)
- ITGA4 (integrin subunit alpha 4)
- ITGB3 (integrin subunit beta 3)
- JAML (junction adhesion molecule like)
- JCAD (junctional cadherin 5 associated)
- KDR (kinase insert domain receptor)
- LRG1 (leucine rich alpha-2-glycoprotein 1)
- MDK (midkine)
- MIR101-1 (microRNA 101-1)
- MIR10A (microRNA 10a)
- MIR10B (microRNA 10b)
- MIR126 (microRNA 126)
- MIR130A (microRNA 130a)
- MIR132 (microRNA 132)
- MIR135B (microRNA 135b)
- MIR146A (microRNA 146a)
- MIR21 (microRNA 21)
- MIR23A (microRNA 23a)
- MIR27A (microRNA 27a)
- MIR27B (microRNA 27b)
- MIR29A (microRNA 29a)
- MIR487B (microRNA 487b)
- MIR495 (microRNA 495)
- MIR499A (microRNA 499a)
- MIR503 (microRNA 503)
- MIRLET7B (microRNA let-7b)
- MMP12 (matrix metallopeptidase 12)
- MYDGF (myeloid derived growth factor)
- NEAT1 (nuclear paraspeckle assembly transcript 1)
- NOTCH2 (notch receptor 2)
- NR4A1 (nuclear receptor subfamily 4 group A member 1)
- NRAS (NRAS proto-oncogene, GTPase)
- NRP1 (neuropilin 1)
- NRP2 (neuropilin 2)
- NUS1 (NUS1 dehydrodolichyl diphosphate synthase subunit)
- ODAM (odontogenic, ameloblast associated)
- PDCD6 (programmed cell death 6)
- PDCL3 (phosducin like 3)
- PDGFB (platelet derived growth factor subunit B)
- PDPK1 (3-phosphoinositide dependent protein kinase 1)
- PIK3CD (phosphatidylinositol-4,5-bisphosphate 3-kinase catalytic subunit delta)
- PLCG1 (phospholipase C gamma 1)
- PLXNB3 (plexin B3)
- PPP1R16B (protein phosphatase 1 regulatory subunit 16B)
- PRKCA (protein kinase C alpha)
- PRKD1 (protein kinase D1)
- PRKD2 (protein kinase D2)
- PROX1 (prospero homeobox 1)
- PTN (pleiotrophin)
- PTPRN (protein tyrosine phosphatase receptor type N)
- REG3A (regenerating family member 3 alpha)
- REG3G (regenerating family member 3 gamma)
- RICTOR (RPTOR independent companion of MTOR complex 2)
- RPTOR (regulatory associated protein of MTOR complex 1)
- RREB1 (ras responsive element binding protein 1)
- RTN4 (reticulon 4)
- SAAL1 (serum amyloid A like 1)
- SCG2 (secretogranin II)
- SEMA5A (semaphorin 5A)
- SIRT1 (sirtuin 1)
- SIRT6 (sirtuin 6)
- SOX11 (SRY-box transcription factor 11)
- SP1 (Sp1 transcription factor)
- SRSF6 (serine and arginine rich splicing factor 6)
- STAT5A (signal transducer and activator of transcription 5A)
- STXBP4 (syntaxin binding protein 4)
- TEK (TEK receptor tyrosine kinase)
- TGFBR1 (transforming growth factor beta receptor 1)
- TGM1 (transglutaminase 1)
- THBS4 (thrombospondin 4)
- TINCR (TINCR ubiquitin domain containing)
- TNF (tumor necrosis factor)
- TNFAIP3 (TNF alpha induced protein 3)
- TNFSF12 (TNF superfamily member 12)
- VASH2 (vasohibin 2)
- VEGFB (vascular endothelial growth factor B)
- WNT5A (Wnt family member 5A)
- WNT7A (Wnt family member 7A)
- XBP1 (X-box binding protein 1)
- ZNF580 (zinc finger protein 580)
- ZNF703 (zinc finger protein 703)

GO term: positive regulation of epithelial cell proliferation
Any process that activates or increases the rate or extent of epithelial cell proliferation.
Identifier: GO:0050679
Synonyms: up regulation of epithelial cell proliferation; up-regulation of epithelial cell proliferation; upregulation of epithelial cell proliferation
Parent terms: is a positive regulation of cell population proliferation; is a regulation of epithelial cell proliferation
Regulates: positively regulates epithelial cell proliferation
Child terms with annotated genes: positive regulation of endothelial cell proliferation (99); positive regulation of keratinocyte proliferation (16); positive regulation of mammary gland epithelial cell proliferation (3); positive regulation of urothelial cell proliferation (1); positive regulation of epithelial cell proliferation involved in wound healing (9); positive regulation of epithelial cell proliferation involved in lung morphogenesis (4); positive regulation of synoviocyte proliferation (4); positive regulation of cholangiocyte proliferation (1); positive regulation of type B pancreatic cell proliferation (2); positive regulation of hepatocyte proliferation (8); positive regulation of lens epithelial cell proliferation (2)
